Disease: autosomal dominant progressive external ophthalmoplegia 1
Species: Xenopus laevis
Database: Alliance of Genome Resources disease annotations
Description: A chronic progressive external ophthalmoplegia that has material basis in heterozygous mutation in the POLG gene on chromosome 15q26.1.
Identifier: DOID:0111521
Synonyms: PEOA1; progressive external ophthalmoplegia with mitochondrial DNA deletions, autosomal dominant, 1
Parent terms: is a autosomal dominant disease; is a chronic progressive external ophthalmoplegia
Evidence codes: IEA electronic annotation

Associated genes (1):
- polg.L (polymerase (DNA) gamma, catalytic subunit L homeolog): implicated via orthology, IEA based on POLG (Hsa)
